Gene set: IDIOPATHIC MEMBRANOUS NEPHROPATHY
Species: Homo sapiens
Database: Enrichr library GWAS Catalog 2025
Set type: genes mapped to variants associated with a trait
Resource: https://www.ebi.ac.uk/gwas

Genes (14):
- EGFL8 (EGF like domain multiple 8)
- MUCL3 (mucin like 3)
- ITGB6 (integrin subunit beta 6)
- GPANK1 (G-patch domain and ankyrin repeats 1)
- EHMT2 (euchromatic histone lysine methyltransferase 2)
- TCF19 (transcription factor 19)
- PRRC2A (proline rich coiled-coil 2A)
- RBMS1 (RNA binding motif single stranded interacting protein 1)
- HLA-DQA1 (major histocompatibility complex, class II, DQ alpha 1)
- RNF5 (ring finger protein 5)
- LY75 (lymphocyte antigen 75)
- PSORS1C1 (psoriasis susceptibility 1 candidate 1)
- BTNL2 (butyrophilin like 2)
- PLA2R1 (phospholipase A2 receptor 1)
